GO term: regulation of short-term neuronal synaptic plasticity
Species: Homo sapiens
Database: Gene Ontology annotations
Description: A process that modulates short-term neuronal synaptic plasticity, the ability of neuronal synapses to change in the short-term as circumstances require. Short-term neuronal synaptic plasticity generally involves increasing or decreasing synaptic sensitivity.
Identifier: GO:0048172
Parent terms: is a regulation of neuronal synaptic plasticity
Child terms with annotated genes: negative regulation of short-term neuronal synaptic plasticity (1)
Aspect: biological process
Evidence codes: IBA biological aspect of ancestor; IEA electronic annotation; IMP mutant phenotype; ISS sequence or structural similarity

Genes annotated directly (7):
- GRIK2 (glutamate ionotropic receptor kainate type subunit 2): involved in, IMP PMID:15537878
- PPFIA3 (PPFI scaffold protein A3): involved in, ISS
- RAB3A (RAB3A, member RAS oncogene family): involved in, ISS (occurs in hippocampal neuron); IEA
- RAB3GAP1 (RAB3 GTPase activating protein catalytic subunit 1): involved in, ISS (occurs in CA1 field of hippocampus)
- SHISA6 (shisa family member 6): involved in, IBA
- SHISA8 (shisa family member 8): involved in, IBA
- SHISA9 (shisa family member 9): involved in, ISS; IBA; IEA

Genes annotated directly: involved in, ISS; IEA (5):
- SYP (synaptophysin)
- SLC4A10 (solute carrier family 4 member 10)
- SYNGR1 (synaptogyrin 1)
- CLN3 (CLN3 lysosomal/endosomal transmembrane protein, battenin)
- SLC8A2 (solute carrier family 8 member A2)

Further genes annotated to more specific terms (1):
SYT4
